# TGF-beta signaling pathway

Organism: Homo sapiens
Source: Harmonizome dataset PANTHER Pathways
Set type: pathway
Association: protein-pathway associations from curated pathways
Measurement: association by literature curation

Genes (87):
SMAD1, BAMBI, ACVR1C, SKI, GDF15, CITED2, ACVR1B, SMURF2, CITED1, INHBB, BMPR2, TAB1, NODAL, BMP15, MAPK12, ZFYVE9, FOXH1, INHBA, DCP1B, BMPR1A, ACVR2A, BMP3, MAPK8, BMPR1B, GDF1,
BMP5, TGFBR1, SMAD7, ACVR2B, BMP8A, TGFB3, SMAD6, TGFBR2, GDF10, LEFTY2, INHBC, MAPK13, CREBBP, GDNF, MAP3K7CL, BMP6, TGFB2, MAPK1, MAPK3, JUND, GDF11, FKBP1A, SMAD2, GDF6, ATF2,
JUN, GDF2, BMP2, MSTN, HRAS, BMP8B, GDF7, JUNB, MAP3K7, SNIP1, ACVRL1, BMP7, RRAS, AMHR2, BMP10, EP300, SKIL, NRAS, GDF5, FOSL1, SMAD9, MAPK10, SMURF1, TLL1, ACVR1,
GDF9, SMAD4, TLL2, GDF3, BMP1, SMAD3, MAPK14, MAPK9, INHBE, BMP4, MAPK11, LEFTY1

Link: http://www.pantherdb.org/pathway/pathDetail.do?clsAccession=P00052
